# Mental retardation short stature scoliosis

Organism: Homo sapiens
Source: Enrichr library Rare Diseases AutoRIF Gene Lists
Set type: genes associated with a disease
Resource: https://amp.pharm.mssm.edu/geneshot/

Genes (54):
SHH DUSP22 MAGEL2 USP9X COG5 PTH STAR SIL1 RUNX1 ERCC6 IGBP1 CREBBP DYRK1A DLL3 C6 GRIP1 RP1 MESP2 ERCC8 NXF1 TGFB2 UBE3B ACD LEMD3 RAI1
AGA PTER MID1 IGFBP3 C7 NF1 VPS13B HP HES7 HUWE1 NXF5 C3 LFNG UBC ARSL CTDP1 C2 HRAS HMGA2 NXF2 HDAC4 ANKRD11 SHOX RIT1 FBN1
RPS6KA3 CAST SRY SMS
